Transcription factor: PAX3 (paired box 3)
Species: Homo sapiens
Database: ChEA3 tissue library, muscle
Content: genes co-expressed with the factor in samples of this tissue

Co-expressed genes (300):
SFMBT1 MYPN CIPC CACNA1S FEM1A LRRC30 RNF144B SIX4 ATP1A2 TXLNB KBTBD12 PLA2G4C FAF1 NEU3 ANKRD39 PDLIM3 MYOM2 PRKCQ PRKAR2A FHIP1A NT5C1A CPEB3 LRRC2 KLHL33 ASB8
EYA4 PYGM PHKA1 SLC7A2 CEP85 NRAP LMOD3 CNBP HOMER2 TBX15 CLCN4 ASB11 MID2 BOLL ZFYVE9 DAPK2 GPD2 USP13 KIAA0408 ATP2A1 ZYG11B CASTOR3P THRB FBXO34 LONRF2
ZNF41 SOS2 PGM1 FBXO40 LIMCH1 SAR1B SCN4A DEPTOR RBFOX1 KIF1B PFKM FSD2 KCNJ11 ASB14 ALDH1L1 RAF1 SHMT1 CEP68 SGCG MSS51 CNNM3 PCBD2 EPM2A OTUD7B TBC1D4
ANKRD23 LMOD2 ANKRD40 MYBPC1 NOS1 ADCY2 CAND2 NXPE3 DIS3L RPL3L TRDN TSPYL1 PPP1R3A CASQ1 USP38 CLTCL1 COQ8A TTLL11 FXR1 JPH1 HSPA2 RPUSD4 RHOBTB1 C10orf71 SIX1
PATJ AMPD1 ZBTB18 SATB1 HJV RYR1 BCL2L13 TARS2 KAT2B PRKN MAPT KPNA4 TACC2 KLHL31 SMYD4 USP24 DTNA MYOZ1 PARVB CUL4A NRDC SLC49A4 CD38 ADRB2 KCNS3
USP25 RORC RP11-345K20.2 UBE2G1 NDUFS1 CLIC5 NOP9 RMND5A CCDC43 CRKL ALKBH5 EGF PFKFB1 CAMK2A GEMIN5 TRIM72 ESR1 RPS6KA3 MYBPC2 PPP2R3A MYOT PPM1A FAM185A PADI2 ZBTB44
GPHN TRMT2B PHKG1 UBE2D4 ART3 TMCC1 TAPT1 C1orf21 CACNA2D3 SLC16A10 RPP14 UBR3 CECR2 DDI2 MTMR3 TADA2B POLR3E DCAF6 SVIL COQ7 NR3C2 NEB NR1D2 DCAF8 DDIT4L
FYCO1 AQP4 RGS9BP KANSL3 NAA30 KPNA3 BCL2 GHR RNF157 MAPK12 AVIL SLC8A3 ASB4 SESN1 APPL1 STARD7 SLC9A2 C22orf39 CMYA5 AGMAT GPR157 ANO5 CAMK2G RABEP1 ENSA
UTP11 PDE4DIP NUDT19 PKIA VAPB ANK1 SEMA4D PYGO1 DENND2C ZXDC KLHL27 ADSL SRRD ZNF366 KLHL8 NEURL1 SETD3 GID4 B3GALNT2 FGGY PRKAG3 ZNF438 MAF EEPD1 AR
ATP2B2 ASB15 PTPN3 ALDH5A1 COL4A3 CAB39 TMLHE MYLK2 RBL1 APOBEC2 TMOD4 FOXJ3 MYOZ3 PHTF2 P2RY2 VSIG10 VWA8 NAA50 ART1 SLC36A2 TRIM54 PGPEP1L RP11-766F14.2 CLIP1 HBS1L
SLCO5A1 SH3RF2 CHAF1B RET KCNJ12 AC013461.1 CLPX CLASP2 PRKAA2 ENAM IP6K3 FHL1 PLCD4 PPARA PALMD PAIP2B TNNI2 USP19 YIPF7 RRAGD STAT5B TMEM233 CLCN1 TMEM38A WWP1
SLC47A1 BIN1 MYF6 TMEM38B HSF2 SRL RNF34 PHF20 SPTB UBE2QL1 KIF1C MPP7 AKAP1 ASB2 TRAPPC9 UCP3 ECPAS OSBPL11 NT5C3A PEBP4 SOX6 POLB GCFC2 ZNF25 TCEA3
